supramolecular complex
Mus musculus, miEAA, miRPathDB GO Cellular component mature

microRNAs (5):
- mmu-miR-1306-5p
- mmu-miR-2861
- mmu-miR-466b-5p
- mmu-miR-466c-5p
- mmu-miR-466o-5p
